# megacystis-microcolon-intestinal hypoperistalsis syndrome

Organism: Mus musculus
Source: Alliance of Genome Resources disease annotations
Evidence codes: IEA electronic annotation; TAS traceable author statement

A syndrome that is characterized by marked dilatation of the bladder and microcolon and decreased intestinal peristalsis.

Associated genes (6):
- Actg2 (actin, gamma 2, smooth muscle, enteric): implicated via orthology, IEA based on ACTG2 (Hsa) | implicated, TAS (Actg2<em1Yiwan>) PMID:36264152
- Chrm3 (cholinergic receptor, muscarinic 3, cardiac): implicated, TAS (Chrm3<tm1Mmt>) PMID:10944224
- Lmod1 (leiomodin 1 (smooth muscle)): implicated, TAS (Lmod1<em1Jomm>) PMID:28292896 | implicated via orthology, IEA based on LMOD1 (Hsa), lmod1a (Dre)
- Myh11 (myosin, heavy polypeptide 11, smooth muscle): implicated via orthology, IEA based on MYH11 (Hsa), myh11a (Dre)
- Myl9 (myosin, light polypeptide 9, regulatory): implicated via orthology, IEA based on MYL9 (Hsa)
- Mylk (myosin, light polypeptide kinase): implicated via orthology, IEA based on MYLK (Hsa)

Identifier: DOID:0060610
Synonyms: Berdon syndrome; idiopathic intestinal pseudoobstruction; infantile visceral myopathy; megacystis-microcolon-intestinal hypoperistalsis syndrome, MMIH; megaduodenum and/or megacystis; MMIH
Parent terms: is a intestinal pseudo-obstruction; is a syndrome; is a Familial Visceral Myopathy; is a Multiple Abnormalities
